# regulation of microtubule cytoskeleton organization (GO:0070507)

Organism: Caenorhabditis elegans
Source: WormEnrichr library GO Biological Process AutoRIF Predicted zscore
Set type: genes predicted for the term from their co-expression with genes already linked to it

Genes (200):
ani-1, apc-1, apc-17, aspm-1, athp-1, athp-2, atl-1, atm-1, B0205.1, bath-19, bltp-2, bmk-1, brc-1, C08F8.3, C16C10.1, C28A5.2, C30G12.6, C32D5.10, C49F5.6, C50B6.3, C50F2.2, cbd-1, ccep-97, ccr-4, cdc-5L,
cec-6, ced-9, chk-1, chs-1, cin-4, citk-2, clk-2, cpb-3, ctf-4, ctnb-1, cye-1, cyk-4, D1044.6, D2030.8, daf-18, dcr-1, dhc-1, dna-2, dnsn-1, drp-1, drsh-1, dscc-1, duo-1, egc-2, egg-5,
egg-6, ekl-7, evl-18, F01G4.4, F19F10.11, F54E12.2, F57C9.4, fcd-2, gld-3, gldr-2, glh-3, gln-6, glp-1, gon-4, gsox-1, H04D03.2, H05L14.2, hcp-1, hcp-2, hcp-4, herd-1, heri-1, him-1, hpo-40, hrde-1,
hrpf-2, hrpk-2, htp-1, htp-3, icp-1, ints-1, ints-2, isw-1, K05C4.4, K09D9.12, K11H3.4, K12D12.5, kin-4, klp-15, klp-16, klp-18, klp-19, let-99, lex-1, lin-54, lin-65, lotr-1, M116.5, maph-1.2, mbtr-1,
mcm-10, mei-1, mel-28, memi-1, memi-2, mes-4, met-2, mip-1, mip-2, morc-1, mre-11, mrp-4, msh-5, msh-6, mut-7, nefr-1, nemp-1, npp-10, npp-14, npp-15, npp-18, npp-21, npp-3, npp-6, npp-8,
nyn-2, orc-1, orc-4, par-3, pid-5, pig-1, plk-1, plk-2, pola-1, pold-1, pole-1, polq-1, prg-1, ptc-1, R10H10.7, R119.1, rad-51, rad-54.L, rga-3, rict-1, rme-2, rmh-1, rod-1, rrf-3, rskn-1,
rtel-1, sart-3, scc-1, scc-3, secs-1, sep-1, set-14, set-24, set-9, sin-3, sinh-1, smc-4, smc-5, smc-6, smgl-2, snpc-1.2, snpc-4, spat-1, spd-5, sup-17, syp-5, T05H10.1, T11G6.5, T20F5.6, taf-2,
tbc-2, tbcd-1, tdc-1, thoc-2, tim-1, top-2, ubr-5, ulp-2, ulp-5, unc-59, usp-48, wago-1, wago-4, wee-1.3, wrn-1, xpf-1, xpo-2, Y14H12B.2, Y53F4B.9, zen-4, zim-3, ZK809.5, ztf-20, ztf-8, zwl-1
